GO Biological Process Annotations 2025
Organism: Homo sapiens
Source: Harmonizome
curated annotations of genes with biological processes

## positive regulation of intracellular mRNA localization
Genes: DHX36, ZFP36, ZFP36L1

## animal organ regeneration
Genes: AURKA, CEBPB, IL6

## regulation of gamma-delta T cell differentiation
Any process that modulates the frequency, rate or extent of gamma-delta T cell differentiation. (Gene Ontology, GO_0045586)
Genes: LEF1, NCKAP1L, SOX4, TCF7

## positive regulation of bleb assembly
Genes: ANLN, P2RX7

## positive regulation of ferroptosis
Genes: DHCR7, TMEM164

## protein localization to CENP-A containing chromatin
Genes: CENPA, H2AC4, H2BC11, H4C15

## global genome nucleotide-excision repair
The nucleotide-excision repair process in which DNA lesions are removed from nontranscribed strands and from transcriptionally silent regions over the entire genome. (Gene Ontology, GO_0070911)
Genes: RNF111, USP45

## box C/D sno(s)RNA 3'-end processing
Genes: FBL, FBLL1, LARP7

## very long-chain fatty acid catabolic process
The chemical reactions and pathways resulting in the breakdown of a fatty acid which has a chain length greater than C22. (Gene Ontology, GO_0042760)
Genes: ABCD1, ABCD2, ABCD3, ABCD4, ACOX1

## regulation of interleukin-21 production
Genes: FOXP1, IL6

## regulation of membrane lipid metabolic process
Genes: SCARB2

## methyl-branched fatty acid metabolic process
The chemical reactions and pathways involving methyl-branched fatty acids, aliphatic monocarboxylic acids with methyl branches on the main chain. (Gene Ontology, GO_0097089)
Genes: ABCD3, KRTAP11-1, PHYH, SLC27A2

## methylglyoxal catabolic process to lactate
Genes: GATD1, PARK7

## positive regulation of lipophagy
Genes: ADRB2, SLC6A4, SPTLC1, SPTLC2

## rRNA (guanine-N7)-methylation
Genes: BUD23, TRMT112

## retrograde trans-synaptic signaling by endocannabinoid
Genes: DAGLA

## negative regulation of membrane tubulation
Any process that stops, prevents or reduces the frequency, rate or extent of membrane tubulation. (Gene Ontology, GO_1903526)
Genes: DNM2, WASL

## bud elongation involved in lung branching
The process in which a bud in the lung grows out from the point where it is formed. (Gene Ontology, GO_0060449)
Genes: FGFR2

## positive regulation of piRNA transcription
Genes: MYBL1

## negative regulation of endoribonuclease activity
Any process that decreases the rate, frequency or extent of the catalysis of the hydrolysis of ester linkages within ribonucleic acid by creating internal breaks. (Gene Ontology, GO_0060702)
Genes: ABCE1

## positive regulation of endothelial cell differentiation
Any process that activates or increases the frequency, rate or extent of endothelial cell differentiation. (Gene Ontology, GO_0045603)
Genes: ATOH8, BTG1, TMEM100, VEZF1

## negative regulation of membrane depolarization
Genes: BCL2, FBF1, FZD9, IFI6, SRC

## protein localization to motile cilium
Genes: CFAP58, DNAAF11, DNAH11, ODAD4, RAB3IP

## peptidyl-threonine autophosphorylation
Genes: CAMK2A

## negative regulation of Fas signaling pathway
Any process that stops, prevents or reduces the frequency, rate or extent of Fas signaling pathway. (Gene Ontology, GO_1902045)
Genes: SMAD5, TMBIM1

## mitochondrial citrate transmembrane transport
Genes: SLC25A1

## regulation of spermidine biosynthetic process
Any process that modulates the frequency, rate or extent of spermidine biosynthetic process. (Gene Ontology, GO_1901304)
Genes: PAOX

## negative regulation of deoxyribonuclease activity
Any process that stops or reduces the rate of deoxyribonuclease activity, the hydrolysis of ester linkages within deoxyribonucleic acid. (Gene Ontology, GO_0032076)
Genes: DFFA, GZMA

## regulation of arginine biosynthetic process
Genes: CLN3

## formation of radial glial scaffolds
The formation of scaffolds from a radial glial cell. The scaffolds are used as a substrate for the radial migration of cells. (Gene Ontology, GO_0021943)
Genes: ARL13B

